Organism: Sus scrofa
Source: Gene Ontology annotations
Aspect: molecular function
Evidence codes: IBA biological aspect of ancestor; IEA electronic annotation

Genes annotated directly (3):
- CDC20 (cell division cycle 20): enables, IEA; IBA
- CDC20B (cell division cycle 20B): enables, IEA; IBA
- CLSPN (claspin): enables, IBA; IEA

Genes annotated directly: enables, IEA (5):
PLK1, FZR1, CCNF, FBXO5, UBE2S

GO term: anaphase-promoting complex binding
Binding to an anaphase-promoting complex. A ubiquitin ligase complex that degrades mitotic cyclins and anaphase inhibitory protein, thereby triggering sister chromatid separation and exit from mitosis.
Identifier: GO:0010997
Synonyms: APC binding
Parent terms: is a protein-containing complex binding
